mitochondrion (part 1 of 2)
Schizosaccharomyces pombe, Gene Ontology annotations

A semiautonomous, self replicating organelle that occurs in varying numbers, shapes, and sizes in the cytoplasm of virtually all eukaryotic cells. It is notably the site of tissue respiration.

Identifier: GO:0005739
Synonyms: mitochondria
Parent terms: is a intracellular membrane-bounded organelle; part of cytoplasm
Child terms with annotated genes: mitochondrial envelope (308); mitochondrial matrix (297); mitochondrial protein-containing complex (148)
Aspect: cellular component
Evidence codes: EXP inferred from experiment; HDA high-throughput direct assay; IBA biological aspect of ancestor; IC inferred by curator; IDA direct assay; IEA electronic annotation; IGI genetic interaction; IPI physical interaction; ISM sequence model; ISO sequence orthology; ISS sequence or structural similarity; NAS non-traceable author statement; TAS traceable author statement

Genes annotated directly (447):
- SPOM_SPAC24C9.09: is active in, HDA PMID:16823372; IBA | located in, IEA
- yta12: is active in, HDA PMID:16823372
- arh1: is active in, HDA PMID:16823372; IBA
- atp16: is active in, HDA PMID:16823372 | located in, IEA
- sod2: is active in, IDA PMID:11350071; HDA PMID:16823372; IBA | located in, IEA
- cca2: is active in, EXP PMID:30528393
- SPOM_SPAC824.03C: is active in, HDA PMID:16823372 | located in, IEA
- ort1: is active in, HDA PMID:16823372
- mrpl8: is active in, HDA PMID:16823372 | located in, IEA
- hsp10: is active in, HDA PMID:16823372; IBA | located in, IEA
- cce1: is active in, IDA PMID:10954073; IBA | located in, IEA
- slm5: is active in, HDA PMID:16823372; IBA | located in, IEA
- meu43: is active in, HDA PMID:16823372 | located in, IEA
- rip1: is active in, HDA PMID:16823372
- ppm1: is active in, HDA PMID:16823372
- mtg1: is active in, HDA PMID:16823372; IBA
- tim14: is active in, HDA PMID:16823372
- gcv3: is active in, HDA PMID:16823372; IBA | located in, IEA
- iba57: is active in, HDA PMID:16823372
- cup1: is active in, HDA PMID:16823372; IDA PMID:32908306
- mrpl23: is active in, HDA PMID:16823372 | located in, IEA
- lsc2 (succinate-CoA ligase beta subunit Lsc2): is active in, HDA PMID:16823372; IBA | located in, IEA
- rsm27: is active in, HDA PMID:16823372; IBA | located in, IEA
- emi5: is active in, HDA PMID:16823372; IBA | located in, IEA
- atp25: is active in, HDA PMID:16823372; IBA
- ilv3: is active in, HDA PMID:16823372; IBA | located in, ISS; IEA
- SPOM_SPAC1786.04: is active in, HDA PMID:16823372
- atp3: is active in, HDA PMID:16823372 | located in, IEA
- mrpl38: is active in, HDA PMID:16823372 | located in, IEA
- mia40: is active in, HDA PMID:16823372
- pyp2: is active in, HDA PMID:16823372
- cox9: is active in, HDA PMID:16823372
- ssc1: is active in, HDA PMID:16823372; IDA PMID:2123810; IBA
- SPOM_SPAC25B8.18: is active in, HDA PMID:16823372 | located in, IEA
- shm2: is active in, HDA PMID:16823372; IBA | located in, IEA
- SPOM_SPAC30C2.03: is active in, HDA PMID:16823372 | located in, IEA
- rsm25: is active in, HDA PMID:16823372; IBA | located in, IEA
- SPOM_SPAC1834.10C: is active in, HDA PMID:16823372
- mtm1: is active in, HDA PMID:16823372; IBA
- leu3: is active in, HDA PMID:16823372; IBA
- coq12: is active in, HDA PMID:16823372; EXP PMID:37156397; IDA PMID:37156397; IBA | located in, IEA
- yta4: is active in, HDA PMID:16823372 | located in, IEA
- mrs2: is active in, HDA PMID:16823372
- pog1: is active in, HDA PMID:16823372; IDA PMID:17868468 | located in, IEA
- kgd1: is active in, HDA PMID:16823372; IBA
- SPOM_SPAC4A8.06C: is active in, HDA PMID:16823372 | located in, IEA
- ppr6 (PPR-repeat protein ppr6): is active in, HDA PMID:16823372; IDA PMID:21727087 | located in, IEA
- SPOM_SPBC146.02: is active in, HDA PMID:16823372 | located in, IEA
- psd2: is active in, HDA PMID:16823372; IBA | located in, IDA PMID:34818062; IEA
- rtc6: is active in, HDA PMID:16823372 | located in, IEA
- aim18: is active in, HDA PMID:16823372
- cym1: is active in, HDA PMID:16823372
- rsm23: is active in, HDA PMID:16823372 | located in, IEA
- ceo2: is active in, HDA PMID:16823372; IBA
- SPOM_SPAC1039.07C: is active in, HDA PMID:16823372 | located in, IEA
- rcf2: is active in, HDA PMID:16823372 | located in, IEA
- SPOM_SPBC12D12.05C: is active in, HDA PMID:16823372; IBA
- tom40: is active in, HDA PMID:16823372
- gep4 (cardiolipin synthase PGP phosphatase domain-containing Gep4): is active in, HDA PMID:16823372; IBA
- SPOM_SPAC683.03: is active in, HDA PMID:16823372
- SPOM_SPAC25A8.03C: is active in, HDA PMID:16823372 | located in, IEA
- dus4 (tRNA dihydrouridine synthase Dus4): is active in, HDA PMID:16823372 | located in, IEA
- adh4: is active in, HDA PMID:16823372; EXP PMID:16999687
- aco2: is active in, IDA PMID:25724335; IBA | located in, IEA
- SPOM_SPAC16E8.17C (succinate-CoA ligase alpha subunit): is active in, HDA PMID:16823372; IBA | located in, IEA
- mgm101: is active in, HDA PMID:16823372
- mgr3: is active in, HDA PMID:16823372 | located in, IEA
- pdx1: is active in, HDA PMID:16823372; IBA
- sws2: is active in, HDA PMID:16823372; IBA | located in, IEA
- npt1: is active in, HDA PMID:16823372
- erg8: located in, EXP PMID:16823372; IEA
- oxa101: is active in, HDA PMID:16823372
- mti3: is active in, HDA PMID:16823372; IBA
- mrp2: is active in, HDA PMID:16823372 | located in, IEA
- ilv5: is active in, HDA PMID:16823372; IBA | located in, IEA
- qcr9: is active in, HDA PMID:16823372 | located in, IEA
- hsp20: is active in, HDA PMID:16823372 | located in, IEA
- rcf1: is active in, HDA PMID:16823372; IBA
- aco1: is active in, HDA PMID:16823372; IDA PMID:25724335; IBA | located in, IEA
- mim1: is active in, HDA PMID:16823372; EXP PMID:33138913
- ups1: is active in, HDA PMID:16823372
- mtf2 (translation protein): is active in, HDA PMID:16823372; EXP PMID:29458562; IBA | located in, IEA
- cqd1: is active in, HDA PMID:16823372; IBA
- fun14: is active in, HDA PMID:16823372
- lyr3: is active in, HDA PMID:16823372 | located in, IEA
- rev1: located in, EXP PMID:16823372; IEA
- inh1: is active in, ISO | located in, IEA
- yhb1: is active in, IC
- atp7 (F0-ATPase subunit D): is active in, HDA PMID:16823372
- mef2: is active in, HDA PMID:16823372 | located in, IEA
- cox6: is active in, HDA PMID:16823372
- mrps9: is active in, HDA PMID:16823372 | located in, IEA
- mim2: is active in, EXP PMID:33138913
- mse1: is active in, HDA PMID:16823372; IBA | located in, IEA
- mrpl4: is active in, HDA PMID:16823372 | located in, IEA
- she9: is active in, HDA PMID:16823372
- ppk24: is active in, HDA PMID:16823372 | located in, IEA
- mhr1: is active in, HDA PMID:16823372; IBA | located in, IEA
- jac1: is active in, HDA PMID:16823372; IBA
- mpc1: is active in, HDA PMID:16823372 | located in, IEA
- mrp11: is active in, HDA PMID:16823372 | located in, IEA
- mrp49: located in, IEA; ISS
- fum1: is active in, IBA | located in, ISS
- SPOM_SPCC777.17C: is active in, HDA PMID:16823372 | located in, IEA
- SPOM_SPBC1604.04: is active in, HDA PMID:16823372; IBA
- mtg2: is active in, HDA PMID:16823372; IBA | located in, IEA
- gpx1: is active in, IDA PMID:18162174 | located in, IEA
- cbp6: is active in, HDA PMID:16823372; IDA PMID:22349564 | located in, IEA
- trx2 (thioredoxin Trx2): is active in, HDA PMID:16823372; IDA PMID:16950927 | located in, IEA
- rev7: located in, EXP PMID:16823372; IEA
- tom20: is active in, HDA PMID:16823372
- ilv1: is active in, HDA PMID:16823372 | located in, IEA
- lcl3: is active in, HDA PMID:16823372 | located in, IEA
- shk2: is active in, HDA PMID:16823372
- img1: is active in, HDA PMID:16823372 | located in, IEA
- gut2: is active in, HDA PMID:16823372; IBA | located in, IEA
- rdl2: is active in, HDA PMID:16823372; IBA | located in, IEA
- mug130: is active in, HDA PMID:16823372 | located in, IEA
- SPOM_SPAC4G8.09 (leucine--tRNA (Leu) ligase): is active in, HDA PMID:16823372; IBA | located in, IEA
- rim1: is active in, HDA PMID:16823372 | located in, IEA
- anc1: is active in, HDA PMID:16823372
- dia4: is active in, HDA PMID:16823372; IBA
- mic60: is active in, HDA PMID:16823372
- coq9: is active in, HDA PMID:16823372; IDA PMID:24911838 | located in, IEA
- rpm1: is active in, HDA PMID:16823372; IDA PMID:18304578 | located in, IEA
- SPOM_SPAC6C3.03C: is active in, HDA PMID:16823372
- maa1: is active in, HDA PMID:16823372; IBA | located in, ISS
- ppr7: is active in, HDA PMID:16823372; IDA PMID:21727087 | located in, IEA
- tom70: is active in, HDA PMID:16823372; HDA PMID:20838651 | located in, IEA
- SPOM_SPAC23H3.12C: is active in, HDA PMID:16823372
- cox16: is active in, HDA PMID:16823372
- arg6: is active in, HDA PMID:16823372 | located in, IEA
- atp15: is active in, HDA PMID:16823372 | located in, IEA
- pam17: is active in, HDA PMID:16823372
- slm3: is active in, HDA PMID:16823372; IBA | located in, IEA
- SPOM_SPCC132.03 (uncharacterized protein): is active in, HDA PMID:16823372
- cyc2: is active in, HDA PMID:16823372
- lip5: is active in, HDA PMID:16823372; IBA | located in, IEA
- SPOM_SPCC417.11C: is active in, HDA PMID:16823372 | located in, IEA
- mcp60: is active in, HDA PMID:16823372 | located in, IEA
- SPOM_SPBC11C11.06C: is active in, HDA PMID:16823372
- SPOM_SPBC800.14C: is active in, HDA PMID:16823372
- isa2: is active in, HDA PMID:16823372; IDA PMID:20085751; IBA
- afg1: is active in, HDA PMID:16823372; HDA (existence overlaps mitotic cell cycle phase) PMID:22146723; IBA
- mrx11 (uncharacterized protein): is active in, HDA PMID:16823372; IBA | located in, IEA
- oms1: is active in, HDA PMID:16823372
- pos5: is active in, HDA PMID:16823372 | located in, IEA
- crd1: is active in, HDA PMID:16823372; IDA PMID:29958934; IBA | located in, IEA
- SPOM_SPBP4H10.18C: is active in, HDA PMID:16823372 | located in, IEA
- tah18: is active in, ISO PMID:19194512 | located in, IEA
- SPOM_SPAPB2B4.06: is active in, HDA PMID:16823372
- mpa1 (protein Mpa1): is active in, HDA PMID:16823372; IDA PMID:28334955
- coq10: is active in, HDA PMID:16823372; IDA PMID:19120452; IBA
- mrps17: is active in, HDA PMID:16823372; IBA | located in, IEA
- cit1: is active in, HDA PMID:16823372
- bot1: located in, EXP PMID:18245278; IEA
- cyc3: is active in, HDA PMID:16823372; IBA | located in, IEA
- ppr5: is active in, IDA PMID:21727087; IBA | located in, IEA
- msk1: is active in, HDA PMID:16823372 | located in, IEA
- SPOM_SPAC1783.01: is active in, HDA PMID:16823372 | located in, IEA
- oar2 (3-oxoacyl-): is active in, HDA PMID:16823372 | located in, IEA
- SPOM_SPAC3G6.05: is active in, HDA PMID:16823372; IBA
- msm1: is active in, HDA PMID:16823372; IBA | located in, IEA
- SPOM_SPBC1703.09: is active in, HDA PMID:16823372 | located in, IEA
- sdh1: is active in, HDA PMID:16823372; IBA
- pdb1: is active in, HDA PMID:16823372
- grs1: is active in, IGI with SGD:S000000325 PMID:10874035; IBA | located in, IEA
- ppt1: is active in, HDA PMID:16823372; IDA PMID:24911838 | located in, IEA
- tom6: is active in, HDA PMID:16823372
- atp12: is active in, HDA PMID:16823372; IBA | located in, IEA
- mmf1: is active in, IDA PMID:12185840; IBA | located in, IEA
- oct1: is active in, HDA PMID:16823372 | located in, IEA
- mrpl40: is active in, HDA PMID:16823372; IBA | located in, IEA
- mrpl32: is active in, HDA PMID:16823372 | located in, IEA
- cyt1: is active in, HDA PMID:16823372; IBA
- fol3: is active in, HDA PMID:16823372; IBA
- mug115: is active in, HDA PMID:16823372 | located in, IEA
- atp18: is active in, HDA PMID:16823372
- etp1 (monooxygenase-ferredoxin fusion protein): is active in, HDA PMID:16823372
- cox4: is active in, HDA PMID:16823372
- tim22: is active in, HDA PMID:16823372
- mrpl20: is active in, HDA PMID:16823372 | located in, IEA
- mdl1: is active in, HDA PMID:16823372; IDA PMID:16849797
- mrpl51: is active in, HDA PMID:16823372 | located in, IEA
- mrp17: is active in, HDA PMID:16823372 | located in, IEA
- rsm19: is active in, HDA PMID:16823372; IBA | located in, IEA
- sam50: is active in, HDA PMID:16823372
- mrx21: is active in, HDA PMID:16823372; IBA
- coq7: is active in, HDA PMID:16823372; IDA PMID:18808426; IDA PMID:24911838
- mrp10: located in, EXP PMID:16823372; IEA
- ubp11: is active in, HDA PMID:20838651
- mrps12: is active in, HDA PMID:16823372 | located in, IEA
- SPOM_SPAC7D4.08: is active in, HDA PMID:16823372 | located in, IEA
- SPOM_SPAC26A3.11: is active in, HDA PMID:16823372
- psd1: is active in, HDA PMID:16823372; IBA | located in, IDA PMID:34818062; IEA
- SPOM_SPAC3H1.08C: is active in, HDA PMID:16823372; IBA | located in, IEA
- trm1: is active in, HDA PMID:16823372 | located in, EXP PMID:37805140; IEA
- lon1 (Lon protease): is active in, HDA PMID:16823372
- SPOM_SPAC2E1P3.01: is active in, HDA PMID:16823372 | located in, IEA
- pgr1: is active in, HDA PMID:16823372; IDA PMID:16950927; IBA | located in, IEA
- cox5 (cytochrome c oxidase subunit V): is active in, HDA PMID:16823372
- yml6: is active in, HDA PMID:16823372 | located in, IEA
- idp1 (isocitrate dehydrogenase Idp1): is active in, HDA PMID:16823372; EXP PMID:42024429; IBA | located in, IEA
- aim19: is active in, HDA PMID:16823372; IBA
- ppr4 (translation regulator Ppr4): is active in, IDA PMID:21727087; IBA | located in, IEA
- mrpl3 (mitochondrial 54S ribosomal protein mL44): is active in, IBA | located in, EXP PMID:16823372; IEA
- mrpl15: is active in, HDA PMID:16823372 | located in, IEA
- SPOM_SPAC10F6.14C: is active in, ISM
- pet127: is active in, HDA PMID:16823372 | located in, IEA
- mug98: is active in, HDA PMID:16823372 | located in, IEA
- ugo1: is active in, HDA PMID:16823372; IBA
- atp2: is active in, HDA PMID:16823372 | located in, IEA
- qcr1: is active in, HDA PMID:16823372
- SPOM_SPAC323.04: is active in, HDA PMID:16823372 | located in, IEA
- trm2: is active in, HDA PMID:16823372
- mdv1: is active in, HDA PMID:16823372; IBA
- isu1: is active in, HDA PMID:16823372 | located in, IEA
- SPOM_SPAC4F10.17 (uncharacterized protein): is active in, HDA PMID:16823372 | located in, IEA
- nam9: is active in, HDA PMID:16823372 | located in, IEA
- SPOM_SPAC27E2.11C: is active in, HDA PMID:16823372
- nfu1: is active in, HDA PMID:16823372; IBA
- mti2: is active in, HDA PMID:16823372; IBA | located in, IEA
- cca1: is active in, EXP PMID:30528393
- SPOM_SPCP31B10.02: is active in, HDA PMID:16823372 | located in, IEA
- qcr6: is active in, HDA PMID:16823372
- mrps8: is active in, HDA PMID:16823372; IBA | located in, IEA
- pfh1: is active in, HDA PMID:16823372; IDA PMID:18725402; IBA | located in, IEA
- cox1101: is active in, HDA PMID:16823372 | located in, ISS; IEA
- coq4: is active in, HDA PMID:16823372; IDA PMID:24911838; IBA
- cbp4 (protein Cbp4): is active in, HDA PMID:16823372
- cmb1: is active in, HDA PMID:16823372
- qcr10: is active in, HDA PMID:16823372
- SPOM_SPAC10F6.17C: is active in, HDA PMID:16823372; IBA | located in, IEA
- coq8 (protein kinase COQ8): is active in, HDA PMID:16823372; IDA PMID:24911838 | located in, IEA
- cox13: is active in, HDA PMID:16823372
- SPOM_SPAC23H4.05C: is active in, HDA PMID:16823372
- rsm18: is active in, HDA PMID:16823372 | located in, IEA
- lys2: is active in, HDA PMID:16823372 | located in, IEA
- aga1: is active in, HDA PMID:16823372
- SPOM_SPBC16G5.07C: is active in, HDA PMID:16823372; IBA | located in, IEA
- arg4: is active in, HDA PMID:16823372 | located in, EXP PMID:200419; IEA
- img2: is active in, HDA PMID:16823372 | located in, IEA
- trz2: is active in, IDA PMID:21208191; IBA | located in, IEA
- SPOM_SPCC576.06C: is active in, HDA PMID:16823372; IBA
- pkp1: is active in, HDA PMID:16823372; IBA
- atp17: is active in, HDA PMID:16823372; IBA | located in, IEA
- ppr1: is active in, HDA PMID:16823372; IDA PMID:21727087 | located in, IEA
- rev3: located in, EXP PMID:16823372; IEA
- SPOM_SPBC24C6.03: is active in, HDA PMID:16823372; IBA | located in, IEA
- exo5: is active in, EXP PMID:31563844; IDA PMID:31563844; IBA | located in, IEA
- dlp1: is active in, HDA PMID:16823372; IDA PMID:24911838; IBA | located in, IEA
- ppr3 (PPR repeat-containing protein Ppr3): is active in, HDA PMID:16823372; IDA PMID:21727087; IBA | located in, IEA
- gta2: is active in, HDA PMID:16823372; IBA | located in, IEA
- mrpl12: is active in, HDA PMID:16823372 | located in, IEA
- grx2: is active in, IDA PMID:15358115; HDA PMID:16823372
- SPOM_SPBC365.16: is active in, HDA PMID:16823372
- mrp51: is active in, HDA PMID:16823372 | located in, EXP PMID:34634819; IEA
- mrpl17: is active in, HDA PMID:16823372 | located in, IEA
- shy1: is active in, HDA PMID:16823372; IBA
- SPOM_SPAC8E11.10: is active in, HDA PMID:16823372
- phb2: is active in, IDA PMID:30181366; IBA | located in, IEA
- tuf1: is active in, HDA PMID:16823372; IBA
- mce1 (citrate transporter): is active in, HDA PMID:16823372; IBA
- mrp5: is active in, HDA PMID:16823372 | located in, IEA
- rrf1: is active in, HDA PMID:16823372; IGI with UniProtKB:Q96E11 PMID:18782833; IBA | located in, IEA
- oac1 (anion transporter): is active in, HDA PMID:16823372
- gcv2: is active in, HDA PMID:16823372; IBA | located in, IEA
- tum1: is active in, HDA PMID:16823372; IBA | located in, IEA
- mix23: is active in, HDA PMID:16823372; IBA
- mct1: is active in, HDA PMID:16823372; IBA | located in, IEA
- mrpl25: is active in, HDA PMID:16823372 | located in, IEA
- dld2: is active in, HDA PMID:16823372; IBA
- rec6: is active in, HDA PMID:16823372
- rpo41 (RNA polymerase Rpo41): is active in, IDA PMID:21727087 | located in, IEA
- mdj1: is active in, HDA PMID:16823372 | located in, IEA
- SPOM_SPAC11E3.12: is active in, HDA PMID:16823372 | located in, IEA
- atp14: is active in, HDA PMID:16823372 | located in, IEA
- cox10: is active in, HDA PMID:16823372; IBA
- atp4 (F0-ATPase subunit atp4): is active in, HDA PMID:16823372 | located in, IEA
- fxn1: is active in, HDA PMID:16823372; IDA PMID:23115244; IBA | located in, IEA
- cys2: is active in, HDA PMID:16823372 | located in, IEA
- swi3: is active in, HDA PMID:16823372
- yme1: is active in, HDA PMID:16823372
- SPOM_SPBC27B12.07: is active in, HDA PMID:16823372; IBA
- hpz1: is active in, HDA PMID:16823372 | located in, IEA
- lat1: is active in, HDA PMID:16823372; IBA
- mug100: is active in, HDA PMID:16823372; HDA (existence overlaps mitotic cell cycle phase) PMID:22146723
- pls1: is active in, HDA PMID:16823372 | located in, IEA
- atp20: is active in, HDA PMID:16823372
- dnm1 (dynamin-related GTPase Dnm1): is active in, IDA PMID:19373772; IDA PMID:31562247; IDA PMID:37590302; IBA
- mmp2: is active in, HDA PMID:16823372
- ach1: is active in, HDA PMID:16823372; IBA
- arg3: is active in, IDA PMID:1313366; IDA PMID:32896087; IBA
- rsm10: is active in, HDA PMID:16823372; IBA | located in, IEA
- rbd1: is active in, HDA PMID:16823372
- cld1: located in, ISS
- SPOM_SPBC1703.13C: is active in, HDA PMID:16823372
- til1: is active in, HDA PMID:16823372
- yhm2: is active in, HDA PMID:16823372; IBA
- ecm31: is active in, HDA PMID:16823372
- tim21: is active in, HDA PMID:16823372
- coq6: is active in, HDA PMID:16823372; IDA PMID:24911838; IBA
- SPOM_SPBC3H7.08C: is active in, HDA PMID:16823372
- ura3: is active in, IDA PMID:1409592
- cox18: is active in, HDA PMID:16823372
- mas2: is active in, HDA PMID:16823372
- dpc13 (protein dpc13): is active in, NAS | located in, IEA
- fsf1 (sideroflexin Fsf1): is active in, HDA PMID:16823372
- ade9: is active in, HDA PMID:16823372 | located in, IEA
- coq5: is active in, HDA PMID:16823372; IDA PMID:24911838
- etf1: is active in, HDA PMID:16823372; IBA
- tim23: is active in, HDA PMID:16823372
- rbd3: is active in, HDA PMID:16823372
- idh2: is active in, HDA PMID:16823372; IBA | located in, IEA
- SPOM_SPAC7D4.13C: is active in, HDA PMID:16823372; HDA (existence overlaps mitotic cell cycle phase) PMID:22146723 | located in, IEA
- mrpl31: is active in, HDA PMID:16823372 | located in, IEA
- ppr2: is active in, HDA PMID:16823372; IDA PMID:21727087; IBA | located in, IEA
- sdh3: is active in, HDA PMID:16823372
- mss116: is active in, HDA PMID:16823372; IBA
- pet802 (S-adenosylmethionine transporter): is active in, HDA PMID:16823372
- pus4: is active in, ISS | located in, ISS; IEA
- mrpl1: located in, IEA; ISS
- tsp0: is active in, HDA PMID:16823372
- mrpl50: is active in, HDA PMID:16823372 | located in, IEA
- SPOM_SPBP22H7.04: is active in, HDA PMID:16823372
